Organism: Homo sapiens
Source: ChEA3, Enrichr query co-occurrence library
Content: the 300 genes that most often appear with the factor in gene lists submitted for enrichment analysis

Co-occurring genes (298):
EGR1, ZNF227, RNF141, RGS2, ZNF226, ZNF223, ZNF155, ZNF45, ATF3, FOS, PPP1R15A, DDIT3, FEM1C, DUSP5, ZNF284, NCOA3, BHLHE40, PMAIP1, ZNF419, SERPINB8, GDF15, ZNF224, CXCL8, ZNF112, ZNF234,
KLF4, HMOX1, ZNF567, ZNF416, ZNF235, CXCL10, AURKB, ZNF404, JUN, DDIT4, IFIT1, PDPK1, ID3, IFIT2, GADD45B, SLC7A11, ZNF606, ZNF350, ZNF461, ZNF285, CHAC1, ID2, IFIT3, ZNF304, DNAJB4,
ZNF180, ZNF571, ZNF211, COLEC11, EGR3, ZNF140, SGK1, ZNF585B, ZNF136, THBS1, ZNF221, ZNF256, PDE4B, HOOK2, POLR1G, SMIM29, ZNF229, TXNIP, CADPS2, ASNS, PCDHB16, TNFAIP3, BTG1, GADD45A, AKR1C3,
ZNF573, CDKN1A, CXCR4, PKN1, ADM, ZNF570, ZNF14, HHAT, SLC38A1, SAMD9, CCNG2, FOSB, ZNF420, ZNF610, NIBAN1, GEM, IFRD1, DNAJB9, VCAN, PRKCSH, MXD1, ZNF10, ZNF613, ZNF468, H2BC5,
ZNF268, DDR2, VSIG2, ZNF701, IFI44L, SESN2, H2AC6, DUSP12, GBP2, KLF5, NEURL1, ZNF529, PTGS2, IFIH1, ST3GAL5, ZNF615, ZNF302, ZNF134, LRIG1, CD44, ZNF432, ISG20, NR4A2, OSER1, AMIGO2,
ZNF233, IRF7, S100P, ZNF266, ZNF528, H2BC21, GBP1, DHX8, TSC22D3, CCL2, ZNF773, ZNF568, JUNB, BCL6, ZNF682, GABARAPL1, POPDC1, ARID5B, ARRDC3, LAMP3, IER3, ZNF585A, ZNF415, GPNMB, BTG2,
ATP1B1, CPA4, HOOK1, HERPUD1, B3GNT2, PGF, GATD3, VEGFA, PXDN, DUSP6, SOX4, ZNF607, ZNF614, CCN2, IRF1, EDN1, ZNF329, RGS16, JAG1, FZD9, IFITM1, HYAL1, KLF6, NDRG1, ZNF548,
NREP, MT1X, SERTAD1, IRS2, BIRC3, NFIL3, CYP1B1, ZNF566, METAP2, ZNF829, PRNP, IFI44, KLF2, CLU, JAK2, IFI6, ZNF43, PNRC1, OASL, NFE2L3, FGFR1, UPP1, TRIB1, HSPA1A, ZNF239,
ITM2C, EFNA2, NCF2, RND3, TNFSF10, INSIG1, NFKBIA, MAFF, KLHL24, TGIF1, ANXA1, ZNF502, ZNF780B, HERC6, ZNF345, ID1, ZFP30, CPEB4, NAMPT, SRCAP, BTN3A3, ZNF283, ZNF181, SPRY2, RIT1,
ZSCAN18, ARMCX3, HMGCS1, MLF2, NAV2, PCDHGA5, CEBPG, GRPEL2, ZNF382, ZNF547, TRIB3, RIGI, CREB5, CLGN, KCTD11, RHOB, CTDSP2, POLR1B, FLRT3, MAFB, SLC2A3, ZFP36, PRSS23, DUSP4, C3,
LCOR, ZNF772, IFI27, ZNF83, TFPI, SNX16, ICAM1, XK, CDC42EP3, BAMBI, ZNF189, ZNF320, CREBRF, ZNF28, BCL3, NQO1, CITED2, CEBPD, RIOK3, ZNF267, ZNF426, HECA, PIGU, CEBPB, SEMA3C,
ZFP14, PREPL, ZNF175, ZNF383, SERPINI1, PTP4A3, ABCA1, ISG15, BST2, SOCS2, PCK2, NFKBIZ, SMAD7, ZNF551, ZNF30, ZNF470, ZNF845, VAV3, CDK1, STC2, ZNF331, ZNF200, ZNF600

Transcription factor: ZNF222 (zinc finger protein 222)
